Organism: Drosophila melanogaster
Source: Alliance of Genome Resources curated wild-type expression

Genes expressed here (2):
- fru (fruitless): (adult stage, in situ reporter) PMID:24440391
- Abd-B (Abdominal B): (adult stage, in situ reporter) PMID:26279475

Structure: adult fruitless aDT1 neuron
Adult fruitless neuron with its cell body located dorsomedial to the antennal lobe (Yu et al., 2010). It has ipsilateral arbors in the dorsal medial protocerebrum and bilateral axonal arborization in the subesophageal zone (Yu et al., 2010).
Identifier: FBbt:00110537
Synonyms: fru-aDT1
Parent terms: is a supraesophageal ganglion neuron; is a fruitless expressing neuron; is a adult CNS neuron
